# Gabriele-de Vries syndrome

Organism: Homo sapiens
Source: Orphanet rare diseases and associated genes

A rare genetic multiple congenital anomalies/dysmorphic syndrome characterized by variable developmental delay and intellectual disability, movement disorder or gait abnormalities, and dysmorphic craniofacial features (such as facial asymmetry, broad forehead, posteriorly rotated ears, thick lower lip, micrognathia, or cleft palate). A variety of congenital malformations have been reported in addition, including ocular, renal, cardiac, and joint anomalies, among others. Some patients show behavioral alterations (autism, hyperactivity, or anxiety).

Associated genes (1):
- YY1 (YY1 transcription factor): disease-causing germline mutation(s) (loss of function), PMID:28575647

Identifier: ORPHA:506358
Parent terms: is a Multiple congenital anomalies/dysmorphic syndrome-intellectual disability; is a Genetic multiple congenital anomalies/dysmorphic syndrome-intellectual disability
